Transcription factor: ZNF322 (zinc finger protein 322)
Species: Homo sapiens
Database: ChEA3 tissue library, pancreas
Content: genes co-expressed with the factor in samples of this tissue

Co-expressed genes (300):
ELMOD2, CAND1, CASD1, RPRD1A, TMEM263, TRIM23, G3BP2, HSDL1, SPART, ZNF354C, COPB2, TMEM167A, EXOC2, BBS10, ZFP62, ZNF181, RCBTB1, CLCN3, EXOC5, ATP6V1A, KIDINS220, MED23, COPB1, POLR2B, PPP1CB,
SMAD4, APPBP2, CSDE1, ANKRD46, TMTC3, SMAD5, ZNF132, SLC39A6, GOPC, ZBED8, KLHL9, SEC22B, ZNF770, ZNF852, FBXO38, ZSCAN23, NUDT12, ATF2, PTAR1, ZNF24, TVP23C-CDRT4, TRAPPC8, KBTBD7, PPP4R2, ETNK1,
ARMCX3, KLHDC10, ZNF627, ZNF189, ST13, ARFIP1, LYSMD3, CERT1, SPOPL, CLTC, GRSF1, ZZZ3, STT3B, METTL14, CDC42, SACM1L, ZBTB41, WASHC4, HCFC2, DHX40, ZBTB6, CNOT7, PDCL, WDR48, SMARCAD1,
ACTR8, PAFAH1B1, PANK3, LONRF1, LNPK, TRMT1L, SC5D, EIF4B, DENND11, PRKAR1A, MGAT4A, LMBRD2, WDR47, INPP5F, SPIN1, SKIC3, PLRG1, CANX, MMUT, EDEM3, CGGBP1, ATXN7L3B, HSD17B4, CRKL, TMEM64,
PPP4R3B, SMARCA5, TCAIM, PJA2, KLHL2, FNBP1L, SNRNP48, ZNF420, TM9SF2, SLC39A9, MIS12, USO1, CSTF2T, CCNT1, ZNF510, DCUN1D4, ARL6, SRP54, TOP2B, KIAA0232, ATP6V1B2, EPB41L5, RNF146, GCC1, ARMCX2,
TM9SF3, MSANTD4, YTHDF3, MFAP3, KLHL12, ATP6V1C1, RAB9B, ZFYVE9, UNC119B, CDC50A, FAM169A, C5orf24, TMEM184C, CPNE3, DMXL1, SIKE1, RP11-835E18.4, SCAMP1, KAT14, VPS41, ZNF260, ELOVL4, CTNNB1, GNS, NUP58,
CREBL2, ZDHHC2, EXD2, CD164, THNSL1, TBC1D23, ZNF607, ABCD3, CCDC121, GTF2A1, PRRC1, SOCS4, CPD, SLC25A46, RRM2B, RANBP2, MIER3, RAD17, AP5M1, PNRC2, MPDZ, LIG4, SCOC, FNDC3A, ELP1,
CAPN7, MORF4L1, APH1B, LMAN1, C21orf91, TMED7, UBE2W, ZNF227, MTMR6, PAM, GZF1, BTRC, BBS7, SCARB2, TDP2, RAP2A, EFR3A, MAP2K4, BMI1, GLS, DYRK3, HNRNPC, TNKS2, CMTR2, GMCL1,
CREB1, ZNF468, VPS54, CHUK, ZNF84, GPBP1L1, PLEKHB2, IFT70A, UFL1, FAN1, RAD23B, CLCN4, CHM, ZNF184, GCNT4, C14orf132, SMG8, TMED2, ZBED8L, ZNF518B, CAMK2D, FOCAD, ZNF28, PTEN, ZDHHC21,
CMTM4, FEM1B, ANO5, ZNF214, APPL1, ZDHHC17, ZNF561, CERS6, NUP133, FAM47E-STBD1, UQCRB, PCYOX1, ATRN, TSPYL5, RTCB, TUSC3, RAB3GAP2, TRAPPC11, RAB3GAP1, ZNF45, FAM8A1, TSPYL4, RP11-554D14.2, ZNF304, NSF,
THAP9, VPS37A, SLC17A5, ENPP4, HDHD2, LAMP2, GOLM2, SNX13, ARL1, RANBP6, MEGF9, SLC30A9, SPAST, CPE, GFPT1, MTNAP1, USP51, ATP2C1, ZMYND11, SP3, MAN2A1, ARMCX1, TRUB1, HEATR5B, RAB14,
TMED10, PREPL, WDR82, PIGN, ZNF197, WDR5B, ZNF616, GDI2, KLHL7, FPGT, TSPAN12, TMEM170B, SNX14, TENM3, TNPO1, DDX3X, DPH3, RCAN3, FBXL4, HELQ, LRP11, RNF185, PNMA8A, ARPP19, BBS12
